Organism: Homo sapiens
Source: Enrichr library Reactome 2022
Set type: genes taking part in a curated pathway
Resource: https://reactome.org/download-data

Genes (11):
- EPX (eosinophil peroxidase)
- CA9 (carbonic anhydrase 9)
- CREBBP (CREB binding lysine acetyltransferase)
- VEGFA (vascular endothelial growth factor A)
- HIGD1A (HIG1 hypoxia inducible domain family member 1A)
- EP300 (EP300 lysine acetyltransferase)
- CITED2 (Cbp/p300 interacting transactivator with ED-rich tail 2)
- HIF3A (hypoxia inducible factor 3 subunit alpha)
- MIA3 (MIA SH3 domain ER export factor 3)
- EPAS1 (endothelial PAS domain protein 1)
- HIF1A (hypoxia inducible factor 1 subunit alpha)

Set: Regulation Of Gene Expression By Hypoxia-inducible Factor R-HSA-1234158
